# glomerular mesangium of maturing renal corpuscle

Organism: Mus musculus
Source: Alliance of Genome Resources curated wild-type expression
Aspect: anatomical structure

Genes expressed here (2):
- Itga4 (integrin alpha 4): (TS23, RNA in situ) PMID:8522070
- Ptn (pleiotrophin): (TS23, RNA in situ)

Identifier: EMAPA:30031
Parent terms: part of Bowman's capsule of maturing renal corpuscle
